# autosomal recessive intellectual developmental disorder 42

Organism: Rattus norvegicus
Source: Rat Genome Database disease ontology annotations
Evidence codes: ISO sequence orthology

Genes annotated directly (1):
- Pgap1 (post-GPI attachment to proteins inositol deacylase 1): ISO from OMIM; ISO from ClinVar PMID:17711852

Identifier: DOID:9006299
Synonyms: GLYCOSYLPHOSPHATIDYLINOSITOL BIOSYNTHESIS DEFECT 9; GPIBD9; INTELLECTUAL DISABILITY, AUTOSOMAL RECESSIVE 42; Mental Retardation, Autosomal Recessive 42; MRT42; NEDDSBA
Parent terms: is a autosomal recessive intellectual developmental disorder; is a Glycosylphosphatidylinositol Deficiency
